Transcription factor: GCM2 (GCM transcription factor 2)
Species: Homo sapiens
Database: ChEA3 tissue library, lymphatic
Content: genes co-expressed with the factor in samples of this tissue

Co-expressed genes (300):
MUC12, DYTN, OR10H3, CT47A12, FSHR, OR51L1, OR2T6, DSG4, SUN5, OR4S1, CFAP65, KRT39, OR4F15, SPATA31D3, SLC6A18, OR2A12, OR2M7, KIR3DP1, KRTAP20-1, HYDIN, OR51T1, MROH2B, MBD3L3, OR2M3, ABCC12,
UMOD, OR10H4, SCN10A, LYZL2, HTR3D, OR52K1, MC3R, OR52D1, NPSR1, BPIFB6, SPATA31F2P, RPTN, OR51I2, GABRR1, OR52M1, OR1S2, OR4F17, OR6Q1, NXF2B, NLRP13, OR5AR1, OR2F2, OR6K6, OR2G2, CYP2A13,
XAGE1B, OR10G8, DRD2, GPRC6A, NBPF6, OR10G7, GPR50, TAS1R2, SATL1, OR51A7, OR2M4, OR51A4, SPPL2C, OR4A16, CSHL1, TGM7, OR4F8P, SORCS3, MUC17, ZP4, ZAN, OR4F4, OR5L1, OR51F2, OR2F1,
OR51D1, NXPE4, OR52K2, OR10H2, GOLGA6A, OR1N2, OR1S1, OR5M10, ELSPBP1, SPATA16, POTEB3, MUC2, SLC6A19, OR4D5, LGALS13, OR10H1, OR56A4, KRTAP6-3, FRMPD2B, OR2A14, PRR21, NXF5, DSPP, GPR149, GAGE2E,
BPIFC, ATP13A5, BPIFB3, GOLGA6B, SLC22A24, OR6V1, OR8H2, MYH6, OR1A1, CPNE9, OR5M1, CRISP1, OR5T3, AMY2A, MROH5, VWA3A, OR1J4, DEFB107B, SPATA31F1, OR1J2, GOLGA6D, OR2T7, CATSPERD, OR2AG1, POM121L2,
OR2A2, DSCAM, DEFB103B, MDGA2, TBC1D21, OR11H12, OR10H5, OR52I2, PASD1, KRT76, SAGE1, CT476828.11, CT476828.22, OR4M1, LCN9, CLCN1, ATP4A, OR14C36, SSX3, OR1I1, OR4K17, DEFB119, OR7C2, OR5K3, RP11-652G5.1,
OR4X2, SPATA31A1, OR4B1, TAF1L, OR5L2, SPATA19, OR2G3, OR10J3, OR10A7, OR5T1, OR4C9P, OR2V2, WDR87, PRAMEF20, PRAMEF25, DEFB104B, OR5T2, CWH43, OR9Q2, OR10G9, SPATA31C2, COL6A5, KRTAP6-1, OR52L1, KRTAP9-2,
SPANXN5, GOLGA6C, TRIM42, C1orf94, TRPC7, CIB4, KIR2DP1, KCNK18, OR4Q3, DEFB106B, RP11-578F21.4, OR4C16, PRAMEF12, DEFB128, TRIM48, POTED, FRG2EP, MTNR1A, OR4C10P, PRAMEF18, TRIM49B, MARCO, LRRC74A, OR5H14, OR4C3,
OR10J1, TRIM49C, TECTA, XAGE1A, TGM6, OR5D18, CLCNKB, SPATA31D1, LPA, SPAG11A, MYH13, OR2M1P, OPN4, ALDH7A1P1, RHO, HNRNPCL3, ADGRG4, ZNF804B, PRAMEF22, OR8U1, OR4C46, TTLL6, OR6B2, GABRB1, OTOGL,
REXO1L6P, DEFB105B, UBTFL7, TRIM77, HYDIN2, CTD-2200P10.1, OR5H1, AC068042.1, GRID2, HRNR, ITGAD, SSX4, SSX4B, ITIH6, ALK, DCAF8L1, FLG2, OR10G4, OR8I2, OR10Z1, TBX22, KIF2B, PPBPP1, OR5K4, SLC17A6,
CT45A7, SPACA5, DEFB104A, OR10G3, ADCY8, PRAMEF2, OR2M2, KRT3, DEFB121, OR1L1, OR4K2, OR2T5, SPATA31A3, CATSPER4, OR9A4, MYO1A, SPHKAP, PDHA2, OR2T4, OR51S1, DNAI1, RFX6, OR8G2P, NPVF, OR4K1,
OR8J1, OR4C7P, OR4X1, GOLGA6L6, OR11H2, HCRTR2, DNAH12, PRAMEF6, KRT33A, ZSWIM5P3, CNGA3, OR10Q1, KRTAP20-2, OR1D5, PRAMEF28P, POTEH, OR51G1, STRA8, ZNF705CP, OR1D2, SSX8P, INTS6P1, OR5A1, TMEM132D, CHD5
